PRDM4 (PR/SET domain 4)
Homo sapiens, ChEA3 tissue library, pancreas

Content: genes co-expressed with the factor in samples of this tissue

Co-expressed genes (300):
USP38, RNF6, ZNF664, ECPAS, UBL3, ZMYND11, ATXN1L, FOXJ3, ARCN1, EPC2, MACO1, BPNT2, CSDE1, ATP6V1B2, TBC1D9, PPP2CB, ZRANB1, UBE2J1, ATMIN, UBQLN1, SEC24D, ARL8B, KLF11, CCDC47, FEM1B,
PAFAH1B1, NR1D2, JAK1, DYNLL2, TMEM167B, BAG5, SOCS5, DENND6A, TUNAR, EFL1, FRS2, ARPP19, RAB39B, AFTPH, SCARB2, RTL6, SYT11, EAF1, SRXN1, SCAF8, MID2, SUCO, RNF19B, CYB561D1, KLHDC10,
GOLM2, SRPRA, PDZD8, NCKAP1, BMI1, PLEKHF2, DPP8, DCTN4, API5, PTPN11, GNA13, IL6ST, TNKS2, HIPK1, SMAD4, WDR82, ANKRD13C, MTMR3, SLC25A46, MTMR6, FHIP2A, SIK3, BLTP3B, PJA2, UNC119B,
HIPK3, NR3C2, CCNY, RAD23B, TMEM132D, SETD7, MFSD6, TMX4, LEMD3, SOS2, SLC23A2, UBR3, ZFP28, CAPN7, ZNF317, MAGEE1, FYTTD1, TATDN2, ZFAND5, POLR2B, GABRB3, SPIN1, ZBTB6, RCAN2, GTF3C4,
DNAJC6, SH3GLB1, MYO1B, FBXO21, PEX5, NR3C1, ENSA, IDS, SNRK, AMIGO1, TMED7, ZFYVE9, DNAJC14, PPP6C, CUL3, HNRNPH2, RAB3GAP1, FOXO1, TAB2, MAP3K2, SS18, GLIS3, GOLGA5, ABHD2, C6orf89,
MARCHF8, SCAMP5, SERINC1, ATF6, RPS6KA3, UFL1, CIPC, PCDHB7, ZNF24, EGLN1, RRAGC, GPRASP3, ZC3H12C, TMEM200A, FAM168B, SAMTOR, NAP1L2, RYBP, THUMPD3, TSPYL5, UBE2D3, GABARAPL1, WASL, JAZF1, FNIP2,
DNAJC3, NRCAM, CMTM4, PRKAR1A, RCAN3, G3BP2, INA, RAPH1, CLGN, SECISBP2L, AFF1, WDR37, AFF4, NECAP1, STAT3, RAB11FIP2, KIAA0232, UBE3C, TM9SF2, ZNF697, MARK1, SNX18, ENPP4, KBTBD4, GSR,
OSBP, GPAT4, TAPT1, FBXL5, MEF2A, CPEB4, MORF4L1, SNX9, MEGF9, FBXW11, SYT4, KIF3B, ZFR, ACVR1, CHUK, ANKRD18EP, CCDC149, RAB5A, ANXA7, BCL2L11, SARAF, NFIL3, EIF4B, MAP2, XKR7,
DIP2B, VPS54, CHRNB2, HCN4, USP7, CDS2, KDR, ZHX1, PNMA1, LIG4, COG3, SPOPL, TRAF6, PPM1L, PPM1A, RRAGD, GOLPH3, NAA30, CPLX2, NUS1, DUSP3, SLC39A9, SELENOI, RANBP6, SMARCE1,
DYRK2, PCDHGA2, SSR1, TRAPPC10, TEF, KIAA0408, MSANTD4, TSHZ1, ZFP91, PTBP3, CLTC, SEC63, CLDN12, FMN2, SOCS7, RRM2B, RNF103, RGL1, FAM47E-STBD1, WBP11, KLHL2, AGFG1, CRMP1, SLC7A2, SAP30L,
STX3, HERC3, PALM2AKAP2, GPR27, EXOC8, ACBD3, KCTD18, PKD2, IPMK, CYLD, RAB22A, ILRUN, TRAM1, UFM1, LRRC4, SYBU, CPNE3, TMCC3, FAM135B, PLEKHM3, BCL2L2, MEI4, AP1G1, MOAP1, PRRC1,
TMED2, XPR1, YTHDF3, SH3GL2, TRAPPC8, PNMA2, PPP1R15B, GCLC, TGOLN2, GNB1, RAB14, RNF185, SLC71A1, GAB2, HLF, ZNF510, GPRASP2, PAM, SLC30A9, TNKS, PLCL2, EPB41L3, ARFGAP3, PIGA, CD93
